GW694077X
Homo sapiens, Probes & Drugs

Targets (30):
- AAK1 (AP2 associated kinase 1): inhibitor; biochemical pActivity 7.64
- ACAD11 (acyl-CoA dehydrogenase family member 11): inhibitor; biochemical pActivity 5.8
- AKT2 (AKT serine/threonine kinase 2): inhibitor; biochemical pActivity 5.63
- BMP2K (BMP2 inducible kinase): inhibitor; biochemical pActivity 7.5
- CLK1 (CDC like kinase 1): inhibitor; biochemical pActivity 6.94
- CLK2 (CDC like kinase 2): inhibitor; biochemical pActivity 6.32
- CLK4 (CDC like kinase 4): inhibitor; biochemical pActivity 6.02
- CSNK1A1 (casein kinase 1 alpha 1): inhibitor; biochemical pActivity 5.69
- CSNK1D (casein kinase 1 delta): inhibitor; biochemical pActivity 5.86
- CSNK1E (casein kinase 1 epsilon): inhibitor; biochemical pActivity 5.75
- CSNK2A1 (casein kinase 2 alpha 1): inhibitor; biochemical pActivity 6.06
- CSNK2A2 (casein kinase 2 alpha 2): inhibitor; biochemical pActivity 5.97
- CSNK2A3 (casein kinase 2 alpha 3): inhibitor; biochemical pActivity 6.06
- DCTPP1 (dCTP pyrophosphatase 1): inhibitor; biochemical pActivity 5.85
- DYRK1A (dual specificity tyrosine phosphorylation regulated kinase 1A): inhibitor; biochemical pActivity 7.1
- GAK (cyclin G associated kinase): inhibitor; biochemical pActivity 6.03
- IRAK3 (interleukin 1 receptor associated kinase 3): inhibitor; biochemical pActivity 7.24
- MAPK8 (mitogen-activated protein kinase 8): inhibitor; biochemical pActivity 5.72
- MAPK9 (mitogen-activated protein kinase 9): inhibitor; biochemical pActivity 5.72
- MELK (maternal embryonic leucine zipper kinase): inhibitor; biochemical pActivity 5.94
- NQO2 (N-ribosyldihydronicotinamide:quinone dehydrogenase 2): inhibitor; biochemical pActivity 6.04
- PIK3C2A (phosphatidylinositol-4-phosphate 3-kinase catalytic subunit type 2 alpha): inhibitor; biochemical pActivity 5.72
- PIK3CA (phosphatidylinositol-4,5-bisphosphate 3-kinase catalytic subunit alpha): inhibitor; biochemical pActivity 6.67
- PIK3CD (phosphatidylinositol-4,5-bisphosphate 3-kinase catalytic subunit delta): inhibitor; biochemical pActivity 6.83
- PKN2 (protein kinase N2): inhibitor; biochemical pActivity 5.64
- PRKD2 (protein kinase D2): inhibitor; biochemical pActivity 7.13
- PRKD3 (protein kinase D3): inhibitor; biochemical pActivity 6.98
- RIOK2 (RIO kinase 2): inhibitor; biochemical pActivity 6.17
- ROCK1 (Rho associated coiled-coil containing protein kinase 1): inhibitor; biochemical pActivity 5.78
- TGFBR2 (transforming growth factor beta receptor 2): inhibitor; biochemical pActivity 6.03
